Organism: Rattus norvegicus
Source: Gene Ontology annotations
Aspect: biological process
Evidence codes: IEA electronic annotation; IMP mutant phenotype; ISO sequence orthology; ISS sequence or structural similarity

Genes annotated directly (5):
- Pecam1 (platelet and endothelial cell adhesion molecule 1): involved in, ISO
- Itga4 (integrin subunit alpha 4): involved in, IMP PMID:8550078
- Cd99l2 (CD99 molecule-like 2): acts upstream of or within, ISO
- Fer (FER tyrosine kinase): involved in, ISS; IEA; ISO
- Trim55 (tripartite motif-containing 55): acts upstream of or within positive effect, ISO

Further genes annotated to more specific terms (3):
Ccl5, Crk, Crkl

GO term: diapedesis
The passage of a leukocyte between the tight junctions of endothelial cells lining blood vessels, typically the fourth and final step of cellular extravasation.
Identifier: GO:0050904
Parent terms: is a leukocyte migration; part of cellular extravasation
Child terms with annotated genes: helper T cell diapedesis (3)
